Organism: Homo sapiens
Source: miEAA, miRTarBase mature

microRNAs (27):
- hsa-miR-335-5p
- hsa-miR-557
- hsa-miR-3941
- hsa-miR-4452
- hsa-miR-204-5p
- hsa-miR-211-5p
- hsa-miR-5006-3p
- hsa-miR-3667-3p
- hsa-miR-8485
- hsa-miR-6832-3p
- hsa-miR-4789-5p
- hsa-miR-362-3p
- hsa-miR-7855-5p
- hsa-miR-329-3p
- hsa-miR-190a-3p
- hsa-miR-5011-5p
- hsa-miR-507
- hsa-miR-6768-5p
- hsa-miR-623
- hsa-miR-603
- hsa-miR-8064
- hsa-miR-4755-5p
- hsa-miR-450b-5p
- hsa-miR-506-5p
- hsa-miR-6734-3p
- hsa-miR-5580-3p
- hsa-miR-3680-3p

microRNA set: WISP1
